Organism: Homo sapiens
Source: Harmonizome dataset GeneRIF Biological Term Annotations
Set type: biological term
Association: gene-biological term associations from literature-supported statements describing functions of genes
Measurement: association by literature curation

Genes (23):
- ABLIM1 (actin binding LIM protein 1)
- ALDH2 (aldehyde dehydrogenase 2 family member)
- BDNF (brain derived neurotrophic factor)
- CAMK2N2 (calcium/calmodulin dependent protein kinase II inhibitor 2)
- CHRNB3 (cholinergic receptor nicotinic beta 3 subunit)
- COMT (catechol-O-methyltransferase)
- CTLA4 (cytotoxic T-lymphocyte associated protein 4)
- DRD2 (dopamine receptor D2)
- DRD3 (dopamine receptor D3)
- DRD4 (dopamine receptor D4)
- EGF (epidermal growth factor)
- GCH1 (GTP cyclohydrolase 1)
- GDNF (glial cell derived neurotrophic factor)
- HTR2A (5-hydroxytryptamine receptor 2A)
- HTR2B (5-hydroxytryptamine receptor 2B)
- MAOA (monoamine oxidase A)
- NGF (nerve growth factor)
- PPP1R1B (protein phosphatase 1 regulatory inhibitor subunit 1B)
- SLC6A2 (solute carrier family 6 member 2)
- SLC6A4 (solute carrier family 6 member 4)
- TH (tyrosine hydroxylase)
- TPH1 (tryptophan hydroxylase 1)
- WFS1 (wolframin ER transmembrane glycoprotein)

Gene set: novelty
